# regulation of translational fidelity

Organism: Homo sapiens
Source: Harmonizome dataset GO Biological Process Annotations 2015
Set type: biological process

Any process that modulates the ability of the translational apparatus to interpret the genetic code. (Gene Ontology, GO_0006450)

Genes (13):
IARS2, DTD1, RPS9, GATC, LARS1, VARS1, VARS2, DTD2, IMP3, RPS5, LARS2, AARS1, IARS1

Link: http://amigo.geneontology.org/amigo/term/GO:0006450
